positive regulation of phospholipase activity (GO:0010518)
Mus musculus, miEAA, GO Annotations indirect mature

microRNAs (15):
mmu-miR-128-3p, mmu-miR-148a-3p, mmu-miR-148b-3p, mmu-miR-152-3p, mmu-miR-19b-3p, mmu-miR-301b-3p, mmu-miR-338-3p, mmu-miR-452-5p, mmu-miR-466d-5p, mmu-miR-466i-5p, mmu-miR-466k, mmu-miR-466l-5p, mmu-miR-494-3p, mmu-miR-758-3p, mmu-miR-9-5p
